STC2 (Homo sapiens): relations recorded in MSigDB transcription factor motif sets

STC2 has its expression controlled by AHR; ATF1; CEBPA; CEBPB; CEBPD; EBF2; EGR4; FOXN1; FOXO3; FOXO4; GATA1; JUN; LEF1; MAZ; MEIS1; MYB; MYC; MYOD1; NKX2-1; NR1H4; REL; RELA; RUNX2; SP1; SPI1.
STC2 has its expression controlled by SREBF1; TAL1; TCF3.